Disease: aspiration pneumonia
Species: Caenorhabditis elegans
Database: Alliance of Genome Resources disease annotations
Description: A bacterial pneumonia which is an acute pulmonary inflammatory response that develops after the inhalation of colonized oropharyngeal material containing bacteria. It is seen in individuals with dysphagia and gastric dysmotility. The disease has symptom tachypnea and has symptom cough.
Identifier: DOID:0050152
Synonyms: acid aspiration syndrome; aspiration pneumonias; gastric acid aspiration syndrome
Parent terms: is a bacterial pneumonia
Evidence codes: IEA electronic annotation

Associated genes (1):
- acn-1 (Inactive angiotensin-converting enzyme-related protein): implicated via orthology, IEA based on ACE (Hsa)
